GO term: negative regulation of monoatomic ion transport
Species: Xenopus laevis
Database: Gene Ontology annotations
Description: Any process that stops, prevents, or reduces the frequency, rate or extent of the directed movement of charged atoms or small charged molecules into, out of or within a cell, or between cells, by means of some agent such as a transporter or pore.
Identifier: GO:0043271
Synonyms: down regulation of ion transport; down-regulation of ion transport; downregulation of ion transport
Parent terms: is a regulation of monoatomic ion transport; is a negative regulation of transport
Regulates: negatively regulates monoatomic ion transport
Child terms with annotated genes: negative regulation of sodium ion transport (2); negative regulation of monoatomic ion transmembrane transport (3); negative regulation of calcium ion transport (3)
Aspect: biological process
Evidence codes: IEA electronic annotation

Genes annotated directly (1):
- nos1.L (nitric oxide synthase 1 L homeolog): acts upstream of or within, IEA

Further genes annotated to more specific terms (5):
fmr1.L, fkbp1a.L, fmr1.S, nedd4l.S, nedd4l.L
